Set: DETROIT562
Species: Homo sapiens
Database: Harmonizome dataset COSMIC Cell Line Gene Mutation Profiles
Set type: cell line
Association: gene-cell line associations by mutation of gene in cell line
Measurement: gene mutation by data aggregation

Genes (289):
ACE, ACOT7, ADCY3, ADCY6, ADGB, ADGRD1, AFF3, AKAP13, AKAP3, ALX1, AMPD3, ANGPT1, ANO1, AP2A2, APOB, APOBEC4, AQP5, AQP7, ARHGAP42, ASCC3, ASPHD1, ATAD1, ATAD3A, ATP10A, ATP2C2,
ATXN3, ATXN7L1, AXL, B4GALT1, BCAR1, BFSP1, BMAL2, BTN3A3, C6, CACNA1G, CADM1, CASP4, CATSPER1, CENPF, CEP162, CES5A, CFAP70, CHN1, CHRDL2, CKAP4, CLASP1, CLPP, CLTCL1, CNKSR1, COASY,
COL1A2, COL5A3, CPM, CSTF3, CYB5R5, CYP2A7, DBN1, DCLRE1B, DDX12P, DGKA, DGKD, DNAH10, DNAH17, DNAH5, DNAH6, DNAH9, DNAJB11, DOCK10, DRG1, DYRK4, EEF1A1, EEF2K, EFHC2, EIF3A, EPB41L3,
EPDR1, EPPK1, F13A1, FBN3, FBXL18, FBXO43, FETUB, FKBP8, FLG2, FLNA, FLNC, FNTB, GABBR1, GALR2, GAS2L2, GCAT, GCM2, GLB1, GLYR1, GNPAT, GPC2, GPRASP1, GRIK3, GRK7, GRN,
GTF3A, H2AC17, HLA-A, HLA-C, HLA-DRB1, HMCN1, HMGCL, HOXC4, HTR1B, HYDIN, IGF2R, INTS1, INTS5, IQCN, ITK, ITPR1, JPT2, KAT6A, KCNH8, KCNQ5, KIAA1671, KIDINS220, KIF21B, KLHL32, KLHL33,
KRT20, KRT6B, KRTAP16-1, LRP1B, LRP5, LRRC3, LRRTM3, LRSAM1, LSAMP, LY9, MAG, MAGEA10, MAML3, MAP2, MAPKBP1, MCM10, MDC1, MEGF10, MEGF6, MICAL1, MPDZ, MSLN, MTA3, MUC17, MUC4,
MVP, MYADM, MYLK, MYO18A, MYO5A, NBAS, NBEAL2, NBPF10, NDUFA11, NECTIN1, NFKBIA, NRXN2, NUDT12, NXPE2, OCA2, OGA, OPRL1, OR10Q1, OR51E1, OR51I1, OTULINL, OXR1, PCDH8, PCSK5, PDE6H,
PDK2, PDZRN3, PHLDB1, PICALM, PIK3CA, PIP4K2A, PKD1L1, PLEKHG1, PLEKHG4B, PLEKHM2, PLXNB2, PMPCA, PNPLA5, POLRMT, POM121L3P, PPM1E, PPP1R7, PRDM9, PRKCB, PRSS16, PTPN18, PTPRS, PTTG2, RAB3IL1, RANBP6,
RBMS2, RCHY1, RFX3, RIMS2, RIPK2, RNF180, RNF19A, ROBO1, RPS6KB2, RPUSD3, RTL5, RTTN, SALL2, SASH1, SCN4A, SCUBE1, SERHL2, SETD1B, SETX, SH3PXD2A, SHROOM3, SIRT5, SKA2, SLC17A2, SLC22A17,
SLC22A20P, SLC25A23, SLC25A52, SLC2A14, SLC35E2A, SMARCE1, SMG7, SPEN, SPSB3, SPTA1, SRRM1, SSB, STAB2, STAP1, TANGO6, TAS2R10, TBC1D10B, TBC1D22A, TBR1, TCF20, TCF21, TCHH, TCIRG1, TDRD9, TERF2,
TESMIN, TFG, TFIP11, TIGD4, TMBIM6, TMEM200A, TMEM68, TNFSF12, TNFSF12-TNFSF13, TOGARAM1, TP53, TRDN, TRIM49C, TTC8, TTLL10, TTN, TUBGCP4, TUFM, TUT7, UGT2B15, USP31, USP32, USP34, VEGFB, VWA5B1,
VWF, WDR49, WNT5A, XKR3, ZC3H4, ZFP37, ZFYVE26, ZNF32, ZNF324B, ZNF423, ZNF548, ZNF598, ZNF763, ZNF800
